GO term: negative regulation of mitochondrial fission
Species: Mus musculus
Database: Gene Ontology annotations
Description: Any process that decreases the rate, frequency or extent of mitochondrial fission. Mitochondrial fission is the division of a mitochondrion within a cell to form two or more separate mitochondrial compartments.
Identifier: GO:0090258
Synonyms: negative regulation of mitochondrial division
Parent terms: is a negative regulation of organelle organization; is a negative regulation of developmental process; is a regulation of mitochondrial fission
Regulates: negatively regulates mitochondrial fission
Aspect: biological process
Evidence codes: IEA electronic annotation; IMP mutant phenotype; ISO sequence orthology

Genes annotated directly (3):
- 4930550C14Rik (RIKEN cDNA 4930550C14 gene): involved in, IMP PMID:30059978
- Pink1 (PTEN induced putative kinase 1): involved in, IEA; ISO
- Prkn (parkin RBR E3 ubiquitin protein ligase): involved in, ISO; IEA

Genes annotated directly: involved in, ISO (5):
Mapt, Mfn1, Mfn2, Pparg, Ppargc1a
